regulation of cellular localization (GO:0060341)
Caenorhabditis elegans, WormEnrichr library Coexpression Predicted GO Biological Process 2018

Set type: genes predicted for the term from their co-expression with genes already linked to it

Genes (173):
mgl-3, twk-17, lad-2, mec-9, odr-2, unc-77, jnk-1, trp-2, M03C11.1, bug-1, unc-7, ubc-17, gpa-7, sad-1, acc-4, snt-4, lgc-56, gbb-1, ccb-1, npr-3, acr-19, dop-6, lim-4, glc-4, unc-79,
unc-47, flp-18, gar-2, cpna-5, egl-30, cmk-1, npr-18, cal-4, twk-48, nmr-1, rimb-1, K09E9.4, irk-1, npr-27, dgk-1, npr-16, daf-5, lgc-37, cdka-1, unc-30, unc-9, daf-38, aex-3, pde-1, mcp-1,
ncx-4, daf-37, ser-7, hlh-30, twk-30, nca-2, snn-1, gbb-2, gpb-1, gpa-14, lgc-57, gar-3, ida-1, amt-3, rgs-3, aex-6, unc-41, unc-8, unc-25, syd-1, trk-1, unc-58, sta-1, glc-3, klu-1,
cho-1, ceh-24, gcy-23, dat-1, rgs-1, gar-1, zfp-1, goa-1, flp-9, abts-1, cls-3, lgc-46, cdkl-1, sulp-1, unc-2, snt-3, gpa-2, unc-119, acy-2, cmd-1, snt-7, egl-2, pag-3, rga-6, dop-1,
ags-3, sol-1, unc-86, egl-36, cha-1, F54C9.7, egl-21, twk-43, ubc-21, ckk-1, dyn-1, fox-1, C35D10.12, cwp-5, rab-37, ldb-1, twk-29, npr-4, mec-4, glr-1, ckr-2, lron-14, daf-19, ser-2, npr-1,
glr-3, K11H12.9, lgc-58, avr-14, lgc-30, glr-5, madd-4, unc-10, clip-1, sbt-1, unc-103, rab-3, mapk-15, eat-4, F10E7.9, pde-3, tyra-3, mec-2, ptp-3, cpna-4, egl-47, sng-1, cab-1, dop-5, tag-180,
ceh-17, zag-1, unc-17, lgc-38, cat-1, qui-1, dop-2, tyra-2, ast-1, unc-80, ptl-1, aptf-1, egl-3, marc-5, tbc-8, lgc-39, rbf-1, unc-18, cfi-1, tbc-16, dop-3, flp-1, mod-1
